microRNA set: sterol transport
Species: Homo sapiens
Database: miEAA, miRPathDB GO Biological process mature

microRNAs (4):
hsa-miR-1249-3p, hsa-miR-126-3p, hsa-miR-199a-5p, hsa-miR-9-5p
